microRNA set: PGAM5
Species: Homo sapiens
Database: miEAA, NPInter precursor

microRNAs (3):
- hsa-mir-107
- hsa-mir-421
- hsa-mir-210
